# import across plasma membrane

Organism: Mus musculus
Source: Gene Ontology annotations
Aspect: biological process
Evidence codes: IEA electronic annotation; ISO sequence orthology; ISS sequence or structural similarity

The directed movement of some substance from outside of a cell, across the plasma membrane and into the cytosol.

Genes annotated directly (4):
- Nherf1 (NHERF family PDZ scaffold protein 1): involved in, ISO
- Slc39a14 (solute carrier family 39 (zinc transporter), member 14): involved in, IEA; ISO
- Slc6a6 (solute carrier family 6 (neurotransmitter transporter, taurine), member 6): involved in, ISO
- Tspo2 (translocator protein 2): involved in, ISS (regulates transport of protoporphyrin; occurs in erythrocyte); IEA; ISO

Further genes annotated to more specific terms (189):
Abcc1, Abcc9, Acacb, Ace2, Aqp8, Arl6ip5, Asic5, Atp12a, Atp1a1, Atp1a2, Atp1a3, Atp1a4, Atp1b1, Atp1b2, Atp1b3, Atp4a, Atp4b, Cacna1a, Cacna1b, Cacna1c, Cacna1d, Cacna1e, Cacna1f, Cacna1s, Cd2ap,
Cd36, Cln8, Cltrn, Cnga3, Dhrs7c, Drd1, Enpp1, Gfap, Grm1, Hcn2, Hcn4, Hnf1a, Kcnd3, Kcne2, Kcnh2, Kcnj1, Kcnj10, Kcnj11, Kcnj12, Kcnj13, Kcnj14, Kcnj15, Kcnj16, Kcnj2, Kcnj3,
Kcnj4, Kcnj5, Kcnj6, Kcnj8, Kcnj9, Kcnk5, Kcnk9, Kcnq1, Lrp2, Lrrc8a, Lrrc8b, Lrrc8c, Lrrc8e, Nalf1, Nalf2, Nedd4l, Ntsr1, Pawr, Pdzk1ip1, Prkcd, Psen1, Rab4b, Scn5a, Scnn1a, Scnn1b,
Scnn1g, Septin7, Sesn2, Sgcb, Shoc2, Slc11a2, Slc12a2, Slc12a6, Slc12a7, Slc15a1, Slc15a2, Slc15a3, Slc15a4, Slc16a2, Slc19a1, Slc1a1, Slc1a2, Slc1a3, Slc1a4, Slc1a5, Slc1a6, Slc22a2, Slc22a4, Slc24a2, Slc24a4,
Slc27a1, Slc27a4, Slc27a5, Slc28a1, Slc2a1, Slc2a10, Slc2a2, Slc2a3, Slc2a4, Slc2a5, Slc2a7, Slc2a9, Slc30a5, Slc30a8, Slc31a1, Slc34a1, Slc36a1, Slc38a1, Slc38a2, Slc38a3, Slc38a4, Slc38a5, Slc39a1, Slc39a10, Slc39a11,
Slc39a12, Slc39a2, Slc39a3, Slc39a4, Slc39a5, Slc39a6, Slc39a8, Slc3a2, Slc46a1, Slc46a2, Slc47a1, Slc5a1, Slc5a2, Slc5a4a, Slc5a4b, Slc5a6, Slc60a2c, Slc6a1, Slc6a13, Slc6a14, Slc6a19, Slc6a20a, Slc6a20b, Slc6a5, Slc6a7,
Slc6a9, Slc7a1, Slc7a11, Slc7a2, Slc7a3, Slc7a4, Slc7a5, Slc7a6, Slc7a7, Slc7a8, Slc8a1, Slc8a2, Slc8a3, Slc9a1, Slc9a2, Slc9a3, Slc9a4, Slc9a5, Slc9a6, Slc9a7, Slc9a9, Slc9c1, Sort1, Steap2, Steap3,
Steap4, Trarg1, Trpm1, Trpm2, Trpm4, Trpv1, Trpv2, Trpv3, Trpv4, Trpv5, Trpv6, Tsc1, Tsc2, Zdhhc7

Identifier: GO:0098739
Parent terms: is a transmembrane transport; is a import into cell
Child terms with annotated genes: long-chain fatty acid import across plasma membrane (5); amino acid import across plasma membrane (46); carbohydrate import across plasma membrane (31); inorganic ion import across plasma membrane (101); oligopeptide import across plasma membrane (5); cyclic-GMP-AMP transmembrane import across plasma membrane (7); nucleoside import across plasma membrane (1); folate import across plasma membrane (3); biotin import across plasma membrane (2)
